# Congenital dyserythropoietic anemia

Organism: Homo sapiens
Source: DisGeNET, all sources
Class: Disease or Syndrome

Score 0.3 or more (5):
SEC23B, KLF1, CDIN1, CDAN1, LPIN2

Score 0.1 to 0.3 (1):
- MAN2A1 (mannosidase alpha class 2A member 1)

Score below 0.1, mostly text-mined (18):
GATA1, CD44, TSPYL2, KIF23, RPS19, AICDA, PARP1, APP, AQP1, CAD, CDA, CDKN2A, CDKN2C, G6PD, GANC, HFE, MINDY4, RN7SL263P

UMLS: C0002876
